Structure: oblique muscle cell
Species: Drosophila melanogaster
Database: Alliance of Genome Resources curated wild-type expression
Description: Any muscle cell (FBbt:00005074) that is part of some oblique muscle (FBbt:00058299).
Identifier: FBbt:00000466
Parent terms: is a embryonic/larval hypodermal muscle cell; part of oblique muscle
Child terms with annotated genes: dorsal oblique muscle cell (11); muscle cell of lateral oblique muscle 1 (6); ventral oblique muscle cell (13); mesothoracic oblique muscle cell (4); metathoracic oblique muscle cell (4); A1-7 oblique muscle cell (17); abdominal 8 oblique muscle cell (1); terminal oblique muscle cell (1)

Genes expressed here (1):
- TyrRII (Tyramine receptor II): (third instar larval stage, in situ reporter) PMID:25743690

Further genes annotated to more specific terms (24):
- bon (bonus)
- caps (capricious)
- Con (Connectin)
- eve (even skipped)
- fray (frayed)
- gsb-n (gooseberry-neuro)
- Ip6k (Inositol hexakisphosphate kinase)
- kn (knot)
- ko (knockout)
- Kr (Kruppel)
- mtSSB (mitochondrial single stranded DNA-binding protein)
- nau (nautilus)
- Nep4 (Neprilysin 4)
- org-1 (optomotor-blind-related-gene-1)
- Poxm (Pox meso)
- Ptx1 (Ptx1)
- rost (rolling stone)
- shakB (shaking B)
- side-IV (sidestep IV)
- sim (single-minded)
- slou (slouch)
- Ten-m (Tenascin major)
- Tl (Toll)
- Zasp52 (Z band alternatively spliced PDZ-motif protein 52)
